microRNA set: positive regulation of smooth muscle cell-matrix adhesion (GO:1905609)
Species: Homo sapiens
Database: miEAA, GO Annotations indirect mature

microRNAs (14):
hsa-miR-1258 hsa-miR-128-3p hsa-miR-1915-3p hsa-miR-221-5p hsa-miR-346 hsa-miR-3918 hsa-miR-4512 hsa-miR-4685-5p hsa-miR-660-3p hsa-miR-6764-5p hsa-miR-6791-3p hsa-miR-6829-3p hsa-miR-6837-5p hsa-miR-8073
